microRNA set: glial cell-neuron signaling (GO:0150098)
Species: Homo sapiens
Database: miEAA, GO Annotations indirect mature

microRNAs (11):
- hsa-miR-96-3p
- hsa-miR-19a-3p
- hsa-miR-193b-3p
- hsa-miR-6891-3p
- hsa-miR-3909
- hsa-miR-6852-3p
- hsa-miR-6884-3p
- hsa-miR-299-3p
- hsa-miR-193a-3p
- hsa-miR-19b-3p
- hsa-miR-6072
